# amygdalin beta-glucosidase activity

Organism: Arabidopsis thaliana
Source: Gene Ontology annotations
Aspect: molecular function
Evidence codes: IDA direct assay

Catalysis of the reaction: (R)-amygdalin + H2O = (R)-prunasin + D-glucose.

Genes annotated directly (1):
- BGLU44 (B-S glucosidase 44): enables, IDA PMID:15604686

Identifier: GO:0047668
Synonyms: (R)-amygdalin beta-glucosidase activity; amygdalin b-glucosidase activity
Parent terms: is a beta-glucosidase activity
